Relations of Homo sapiens PCGF1 in curated interaction databases, through Pathway Commons

PCGF1 interacts with ABCB7 (IntAct/BioGRID) [PMID 27505670]; ACACB (BioGRID) [PMID 26687479]; AKAP9 (BioGRID) [PMID 26687479]; ALG13 (BioGRID) [PMID 29395067]; AR (IntAct/BioGRID) [PMID 33640491]; ARID1B (BioGRID) [PMID 26687479]; ATG101 (BioGRID) [PMID 26687479]; ATG13 (BioGRID) [PMID 26687479]; B9D2 (IntAct/BioGRID) [PMID 26638075]; BCOR (IntAct/DIP/BioGRID) [PMID 16943429, 22325352, 23523425, 24981860, 26496610, 26687479 and 6 more]; BCORL1 (IntAct/DIP/BioGRID) [PMID 22325352, 23523425, 24981860, 26687479, 27505670, 27705803 and 2 more]; BMI1 (BioGRID) [PMID 24981860, 26687479]; CALCOCO2 (IntAct/BioGRID/HPRD) [PMID 16189514]; CARD14 (BioGRID) [PMID 26687479]; CBX1 (BioGRID) [PMID 36129980]; CBX2 (BioGRID) [PMID 24981860]; CBX3 (BioGRID) [PMID 24981860]; CBX4 (IntAct/BioGRID) [PMID 24981860, 27505670, 27705803]; CBX6 (IntAct/BioGRID) [PMID 21282530, 24981860, 33961781]; CBX7 (IntAct/BioGRID) [PMID 21282530, 26186194, 28514442, 33961781]; CBX8 (IntAct/BioGRID) [PMID 21282530, 24981860, 26687479, 27505670, 27705803, 33961781]; CCAR1 (BioGRID) [PMID 26687479]; CDAN1 (BioGRID) [PMID 26687479]; CDK12 (BioGRID) [PMID 26687479]; CHMP4B (BioGRID) [PMID 26687479].
PCGF1 interacts with CLIP1 (BioGRID) [PMID 26687479]; CRBN (BioGRID) [PMID 26687479]; CSNK2A1 (BioGRID) [PMID 24981860]; CSNK2A2 (BioGRID) [PMID 24981860]; CSNK2B (BioGRID) [PMID 24981860]; CTCF (IntAct/BioGRID) [PMID 27505670]; CYFIP1 (IntAct/BioGRID) [PMID 27505670]; DCAF7 (BioGRID) [PMID 24981860]; DDB1 (BioGRID) [PMID 26687479]; DIDO1 (BioGRID) [PMID 26687479]; DPPA2 (BioGRID) [PMID 26687479]; DPPA4 (BioGRID) [PMID 26687479]; E2F6 (BioGRID) [PMID 24981860]; EBF1 (BioGRID) [PMID 26687479]; EED (BioGRID) [PMID 24457600]; EGLN3 (BioGRID) [PMID 26972000]; ELK3 (IntAct/BioGRID) [PMID 35140242]; ELOC (BioGRID) [PMID 26687479]; ELP3 (BioGRID) [PMID 26687479]; EN1 (IntAct/BioGRID) [PMID 35140242]; ERBB3 (BioGRID) [PMID 26687479]; ERC1 (BioGRID) [PMID 26687479]; ERCC8 (BioGRID) [PMID 26687479]; ERG (IntAct/BioGRID) [PMID 35140242]; ETV4 (IntAct/BioGRID) [PMID 35140242].
PCGF1 interacts with EZH2 (BioGRID) [PMID 26687479]; FABP5 (BioGRID) [PMID 26687479]; FAM9B (BioGRID) [PMID 33961781]; FBRS (BioGRID) [PMID 24981860]; FBXO38 (BioGRID) [PMID 30804394]; FCHO1 (IntAct/BioGRID) [PMID 28514442, 32296183, 33961781]; FEV (IntAct/BioGRID) [PMID 35140242]; FHIP1B (IntAct) [PMID 34882091]; FOXI1 (IntAct/BioGRID) [PMID 35140242]; FOXL1 (IntAct/BioGRID) [PMID 35140242]; GATA1 (IntAct/BioGRID) [PMID 35140242]; GATA2 (IntAct/BioGRID) [PMID 35140242]; GATA3 (IntAct/BioGRID) [PMID 35140242]; GCM1 (IntAct/BioGRID) [PMID 35140242]; GPATCH8 (BioGRID) [PMID 26687479]; H2AC11 (BioGRID) [PMID 26687479]; H2AC13 (BioGRID) [PMID 26687479]; H2AC15 (BioGRID) [PMID 26687479]; H2AC16 (BioGRID) [PMID 26687479]; H2AC17 (BioGRID) [PMID 26687479]; H2AC4 (BioGRID) [PMID 18460542, 29386386]; H2AC8 (BioGRID) [PMID 18460542, 29386386]; H2AX (BioGRID) [PMID 24981860, 29985131]; H2BC10 (IntAct/BioGRID) [PMID 25281560]; H2BC21 (BioGRID) [PMID 35271311].
PCGF1 interacts with H2BC4 (IntAct/BioGRID) [PMID 25281560]; H2BC6 (IntAct/BioGRID) [PMID 25281560]; H2BC7 (IntAct/BioGRID) [PMID 25281560]; H2BC8 (IntAct/BioGRID) [PMID 25281560]; H3-3A (BioGRID) [PMID 36089195]; H3-3B (BioGRID) [PMID 36089195]; H3C1 (IntAct/BioGRID) [PMID 25281560, 36089195]; H3C10 (IntAct/BioGRID) [PMID 25281560, 36089195]; H3C11 (IntAct/BioGRID) [PMID 25281560, 36089195]; H3C12 (IntAct/BioGRID) [PMID 25281560, 36089195]; H3C2 (IntAct/BioGRID) [PMID 25281560, 36089195]; H3C3 (IntAct/BioGRID) [PMID 25281560, 36089195]; H3C4 (IntAct/BioGRID) [PMID 25281560, 36089195]; H3C6 (IntAct/BioGRID) [PMID 25281560, 36089195]; H3C7 (IntAct/BioGRID) [PMID 25281560, 36089195]; H3C8 (IntAct/BioGRID) [PMID 25281560, 36089195]; H4C1 (BioGRID) [PMID 30804502]; H4C11 (BioGRID) [PMID 30804502]; H4C12 (BioGRID) [PMID 30804502]; H4C13 (BioGRID) [PMID 30804502]; H4C14 (BioGRID) [PMID 30804502]; H4C15 (BioGRID) [PMID 30804502]; H4C16 (BioGRID) [PMID 30804502]; H4C2 (BioGRID) [PMID 30804502]; H4C3 (BioGRID) [PMID 30804502].
PCGF1 interacts with H4C4 (BioGRID) [PMID 30804502]; H4C5 (BioGRID) [PMID 30804502]; H4C6 (BioGRID) [PMID 30804502]; H4C8 (BioGRID) [PMID 30804502]; H4C9 (BioGRID) [PMID 30804502]; HMGA1 (BioGRID) [PMID 26687479]; HMGA2 (BioGRID) [PMID 26687479]; HNF1B (IntAct/BioGRID) [PMID 35140242]; HNF4A (IntAct/BioGRID) [PMID 35140242]; HNRNPF (IntAct/BioGRID) [PMID 27505670]; HRG (BioGRID) [PMID 26687479]; HSP90AA1 (BioGRID) [PMID 22939624]; HSP90AB1 (IntAct) [PMID 22939624]; HSPA4 (BioGRID) [PMID 16943429]; HSPA8 (IntAct) [PMID 16943429]; HSPD1 (IntAct/BioGRID) [PMID 27705803]; HTRA2 (IntAct/BioGRID) [PMID 31617661]; IBTK (BioGRID) [PMID 26687479]; ING4 (BioGRID) [PMID 26687479]; IRF4 (IntAct/BioGRID) [PMID 35140242]; ITPR3 (BioGRID) [PMID 26687479]; KDM2A (BioGRID) [PMID 33961781]; KDM2B (IntAct/BioGRID) [PMID 16943429, 22325352, 23395003, 24981860, 25533466, 26687479 and 6 more]; KLF12 (IntAct/BioGRID) [PMID 35140242]; KLF15 (IntAct/BioGRID) [PMID 35140242].
PCGF1 interacts with KLF16 (IntAct/BioGRID) [PMID 35140242]; KLF3 (IntAct/BioGRID) [PMID 35140242]; KLF5 (IntAct/BioGRID) [PMID 35140242]; KLF8 (IntAct/BioGRID) [PMID 35140242]; L3MBTL2 (BioGRID) [PMID 24981860]; LETMD1 (BioGRID) [PMID 26687479]; LHX4 (IntAct/BioGRID) [PMID 35140242]; LHX8 (IntAct/BioGRID) [PMID 35140242]; MDC1 (BioGRID) [PMID 26687479]; MGA (BioGRID) [PMID 24981860]; MLLT1 (IntAct/BioGRID) [PMID 27505670, 33961781]; MLLT3 (IntAct/BioGRID) [PMID 20431927, 27505670]; MORC4 (IntAct/BioGRID) [PMID 27505670, 27705803, 33961781]; MRE11 (BioGRID) [PMID 26687479]; MUC7 (IntAct/BioGRID) [PMID 27107012]; MYC (BioGRID) [PMID 30415952]; NAA50 (BioGRID) [PMID 26687479]; NANOG (BioGRID) [PMID 26687479]; NCBP3 (IntAct) [PMID 26382858]; NFIB (IntAct/BioGRID) [PMID 35140242]; NFIC (IntAct/BioGRID) [PMID 35140242]; NFIX (IntAct/BioGRID) [PMID 35140242]; NOP56 (IntAct/BioGRID) [PMID 27505670]; NSF (BioGRID) [PMID 26687479]; OTUD4 (IntAct/BioGRID) [PMID 27505670].
PCGF1 interacts with PATZ1 (BioGRID) [PMID 26687479]; PAX2 (IntAct/BioGRID) [PMID 35140242]; PAX6 (IntAct/BioGRID) [PMID 35140242]; PAX7 (IntAct/BioGRID) [PMID 35140242]; PAX8 (IntAct/BioGRID) [PMID 35140242]; PAX9 (IntAct/BioGRID) [PMID 35140242]; PCGF2 (BioGRID) [PMID 24981860]; PCGF3 (BioGRID) [PMID 24981860]; PCGF5 (IntAct/BioGRID) [PMID 22493164, 24981860]; PCGF6 (BioGRID) [PMID 24981860]; PCMT1 (BioGRID) [PMID 26687479]; PCMTD2 (BioGRID) [PMID 26687479]; PDCD7 (BioGRID) [PMID 26687479]; PGAM1 (BioGRID) [PMID 26687479]; PHC1 (BioGRID) [PMID 24981860]; PHC2 (BioGRID) [PMID 24981860, 26687479]; PHC3 (BioGRID) [PMID 24981860]; PIP (BioGRID) [PMID 33961781]; POLE2 (BioGRID) [PMID 26687479]; POU5F1 (BioGRID) [PMID 26687479]; PPP2R3A (BioGRID) [PMID 26687479]; PPP6C (BioGRID) [PMID 26687479]; PQBP1 (BioGRID) [PMID 26687479]; PRAM1 (BioGRID) [PMID 26687479]; PRDM1 (IntAct/BioGRID) [PMID 35140242].
PCGF1 interacts with QSER1 (IntAct/BioGRID) [PMID 27505670]; RAB13 (BioGRID) [PMID 26687479]; RING1 (IntAct/BioGRID) [PMID 16943429, 22325352, 22493164, 24981860, 26687479, 27505670 and 2 more]; RNF125 (IntAct/BioGRID) [PMID 22493164]; RNF2 (IntAct/BioGRID) [PMID 16943429, 18460542, 22325352, 22493164, 24457600, 24981860 and 8 more]; RYBP (IntAct/BioGRID) [PMID 16943429, 22325352, 24981860, 26186194, 26687479, 27505670 and 3 more]; SAP18 (BioGRID) [PMID 26687479]; SASS6 (BioGRID) [PMID 26687479]; SATB2 (BioGRID) [PMID 26687479]; SCMH1 (BioGRID) [PMID 24981860]; SCML1 (IntAct/BioGRID) [PMID 27705803]; SETD2 (BioGRID) [PMID 27505670]; SETD4 (IntAct) [PMID 27505670]; SIPA1L2 (BioGRID) [PMID 26687479]; SKP1 (IntAct/BioGRID) [PMID 16943429, 22325352, 24981860, 26687479, 27505670, 27705803 and 2 more]; SMARCC2 (BioGRID) [PMID 26687479]; SOX10 (IntAct/BioGRID) [PMID 35140242]; SOX17 (IntAct/BioGRID) [PMID 35140242]; SOX2 (IntAct/BioGRID) [PMID 28794006, 35140242]; SOX5 (IntAct/BioGRID) [PMID 35140242]; SOX6 (IntAct/BioGRID) [PMID 35140242]; SP7 (IntAct/BioGRID) [PMID 35140242]; SPECC1 (BioGRID) [PMID 26687479]; SRRT (BioGRID) [PMID 26687479]; SSBP3 (BioGRID) [PMID 26687479].
PCGF1 interacts with STAT4 (IntAct/BioGRID) [PMID 35140242]; SUZ12 (BioGRID) [PMID 26687479]; TBR1 (IntAct/BioGRID) [PMID 35140242]; TBXT (IntAct/BioGRID) [PMID 35140242]; TCERG1 (BioGRID) [PMID 26687479]; TERF2 (BioGRID) [PMID 33961781]; TIAL1 (BioGRID) [PMID 26687479]; TIPARP (BioGRID) [PMID 35439318]; TLX1 (IntAct/BioGRID) [PMID 35140242]; TLX3 (IntAct/BioGRID) [PMID 35140242]; TOR3A (BioGRID) [PMID 26687479]; TP53BP1 (BioGRID) [PMID 26687479]; TRIM55 (IntAct/BioGRID) [PMID 22493164]; TUBGCP2 (BioGRID) [PMID 26687479]; TXN (BioGRID) [PMID 26687479]; UBE2D3 (BioGRID) [PMID 26151332]; UBE2U (IntAct/BioGRID) [PMID 19690564]; UPF1 (BioGRID) [PMID 26687479]; USP34 (BioGRID) [PMID 26687479]; USP42 (BioGRID) [PMID 26687479]; USP7 (IntAct/BioGRID) [PMID 22325352, 26496610, 26687479, 27705803, 33961781]; USP9X (BioGRID) [PMID 26687479]; XRCC5 (BioGRID) [PMID 29985131]; YAF2 (IntAct/BioGRID) [PMID 22325352, 24981860, 27505670, 27705803, 28514442, 33961781]; YLPM1 (IntAct/BioGRID) [PMID 27505670].
PCGF1 interacts with ZC3H18 (IntAct/BioGRID) [PMID 27505670]; ZDHHC18 (BioGRID) [PMID 30658672]; ZDHHC23 (BioGRID) [PMID 30658672]; ZGPAT (BioGRID) [PMID 26687479]; ZNF148 (IntAct/BioGRID) [PMID 27505670]; ZNF157 (BioGRID) [PMID 26687479]; ZNF326 (IntAct/BioGRID) [PMID 27505670]; ZNF609 (BioGRID) [PMID 33961781].
PCGF1 is in a complex with BCOR (IntAct/CORUM) [PMID 14681455, 16943429, 22325352, 27568929, 33202645, 34680880]; BCORL1 (IntAct) [PMID 14681455, 22325352, 27568929, 33202645, 34680880]; HSPA8 (CORUM) [PMID 16943429]; KDM2B (IntAct/CORUM) [PMID 14681455, 16943429, 22325352, 27568929, 33202645, 34680880]; RING1 (IntAct/CORUM) [PMID 14681455, 16943429, 22325352, 27568929, 33202645, 34680880]; RNF2 (IntAct/CORUM) [PMID 14681455, 16943429, 22325352, 27568929, 33202645, 34680880]; RYBP (IntAct/CORUM) [PMID 14681455, 16943429, 22325352, 27568929, 33202645, 34680880]; SKP1 (IntAct/CORUM) [PMID 14681455, 16943429, 22325352, 27568929, 33202645, 34680880]; YAF2 (IntAct) [PMID 14681455, 22325352, 27568929, 33202645, 34680880].